Organism: Drosophila melanogaster
Source: Gene Ontology annotations
Aspect: biological process
Evidence codes: ISS sequence or structural similarity

Genes annotated directly (1):
- CG7943 (uncharacterized protein): involved in, ISS

GO term: mitochondrial NAD transmembrane transport
The process in which NAD is transported across a mitochondrial membrane, into or out of the mitochondrion.
Identifier: GO:1990549
Parent terms: is a NAD transmembrane transport
